# Cyclofenil diphenol

Organism: Homo sapiens
Source: DSigDB
Evidence: Therapeutic Target Database

Inhibitor (7):
PRKCZ, PRKCE, PRKCA, PRKCG, PRKCQ, PRKCB, PRKCD
